Organism: Xenopus tropicalis
Source: Xenbase phenotype annotations

Genes whose perturbation gives this phenotype (2):
- rb1 (retinoblastoma 1): CRISPR PMID:27739525
- rbl1 (retinoblastoma-like 1): CRISPR PMID:27739525

Phenotype: abnormal optic nerve morphology
Any unspecified morphological anomaly of the optic nerve, such as, for example, abnormal shape or colour.
Identifier: XPO:0103142
Synonyms: abnormal morphology of optic nerve
